Organism: Homo sapiens
Source: Enrichr library Rare Diseases AutoRIF ARCHS4 Predictions
Set type: genes associated with a disease
Resource: https://amp.pharm.mssm.edu/geneshot/

Genes (200):
A1BG, A1CF, ABCB11, ABCC6, ABCG8, ACOX2, ACP2, ACP5, ACSM2A, ACSM2B, ACSM5, ADH1A, ADH1C, ADH4, ADH6, AFM, AGXT, AGXT2, AKR1C4, ALB, ALDH4A1, AMBP, AMPD3, ANG, ANGPTL3,
AOX1, APCS, APOA5, APOC1, APOC2, APOC3, APOC4-APOC2, APOF, APOH, ARG1, ARHGEF10L, ASGR2, BAAT, BHMT, BHMT2, C1QC, C1RL, C2, C3, C3P1, C4A, C4BPA, C5, C6, C8A,
C8B, C9, CCR5, CD14, CD163, CD68, CDH16, CES1, CFB, CFHR2, CFHR3, CFHR4, CFHR5, CPB2, CREG1, CTSA, CTSB, CTSD, CTSL, CTSZ, CXCL16, CYP27A1, CYP2A6, CYP2C8, CYP2C9,
CYP2D6, CYP2E1, CYP4A11, CYP4A22, CYP8B1, DMGDH, DPYS, EHHADH, EMILIN2, EPHX1, F11, F13B, F2, F7, F9, FCGRT, FGA, FGB, FGG, FGL1, FLVCR2, FMO3, FMO5, FNIP2, FTCD,
FTL, G6PC1, GCKR, GJB1, GLYAT, GLYCTK, GM2A, GNS, GPR84, GRN, GYS2, H6PD, HAO1, HAO2, HGD, HGFAC, HNMT, HP, HPD, HPN, HPR, HPX, HRG, HSD17B6, ICAM1,
INHBC, IRAK2, ITIH1, ITIH3, ITIH4, KNG1, LAMP1, LILRB4, LRG1, MAN2B1, MAT1A, MBL2, MGAT1, MLXIPL, MMP19, MST1, MTND4P20, NINJ1, NPL, NR1I2, NUCB1, ORM1, ORM2, OSGIN1, PAH,
PCK1, PFKFB3, PGLYRP2, PIPOX, PLAUR, PLG, PLGLB2, PON1, POR, PROC, PRODH2, PSAP, RAB7B, RP4-608O15.3, RP5-966M1.6, SAA4, SDS, SEC16B, SELENOP, SERPINA1, SERPINA4, SERPINC1, SERPIND1, SERPINF2, SIGLEC1,
SLC15A3, SLC22A1, SLC22A7, SLC25A47, SLC2A2, SLC38A3, SLCO1B1, SLCO2B1, SPHK1, SPSB1, SQOR, TMBIM1, TMEM127, TMPRSS6, TMT1A, TNS3, TOM1, UGT1A4, UGT1A9, UGT2B10, UGT2B4, UGT2B7, UROC1, VTN, XXBAC-BPG116M5.17

Gene set: Neurogenic diabetes insipidus
